# trochlear nerve formation

Organism: Bos taurus
Source: Gene Ontology annotations
Aspect: biological process
Evidence codes: IEA electronic annotation

The process that gives rise to the trochlear nerve. This process pertains to the initial formation of a structure from unspecified parts. The trochlear nerve is a motor nerve and is the only cranial nerve to exit the brain dorsally. The trochlear nerve innervates the superior oblique muscle.

Genes annotated directly (1):
- PHOX2A (paired like homeobox 2A): involved in, IEA

Identifier: GO:0021642
Parent terms: is a cranial nerve formation; part of trochlear nerve morphogenesis
